# jerky movement

Organism: Mus musculus (genes given as human orthologs)
Source: Harmonizome dataset MPO Gene-Phenotype Associations
Set type: phenotype
Association: gene-phenotype associations from phenotyping studies of knockout mice
Measurement: association by various assays depending on phenotype

continuous, abrupt, faltering motions of the whole body or a portion of the body (Mammalian Phenotype Ontology, MP_0005424)

Genes (15):
TRAK1, ASPA, SCN1A, NOX3, PPT1, KCNQ1, PPT2, OCA2, HPRT1, DDC, DYNC1H1, KCNJ10, AFF1, GRID2, MYO7A

Link: http://www.informatics.jax.org/searches/Phat.cgi?id=MP:0005424
